Organism: Homo sapiens
Source: DisGeNET, all sources
Class: Congenital Abnormality

Score 0.1 to 0.3 (1):
FRMD7

Score below 0.1, mostly text-mined (5):
GPR143 NYS2 CASK FGF14 NYS5

Disease: X-Linked Infantile Nystagmus
UMLS: C0585539
